Organism: Homo sapiens
Source: Harmonizome dataset GO Biological Process Annotations 2015
Set type: biological process

Genes (135):
- TAF2 (TATA-box binding protein associated factor 2)
- YWHAG (tyrosine 3-monooxygenase/tryptophan 5-monooxygenase activation protein gamma)
- CEP250 (centrosomal protein 250)
- AJUBA (ajuba LIM protein)
- PCM1 (pericentriolar material 1)
- TPD52L1 (TPD52 like 1)
- CDK5RAP2 (CDK5 regulatory subunit associated protein 2)
- HAUS2 (HAUS augmin like complex subunit 2)
- ABCB1 (ATP binding cassette subfamily B member 1)
- TUBGCP3 (tubulin gamma complex component 3)
- CIT (citron rho-interacting serine/threonine kinase)
- LIN37 (lin-37 DREAM MuvB core complex component)
- MNAT1 (MNAT1 component of CDK activating kinase)
- CEP135 (centrosomal protein 135)
- AKAP9 (A-kinase anchoring protein 9)
- TUBGCP2 (tubulin gamma complex component 2)
- CEP131 (centrosomal protein 131)
- SSNA1 (SS nuclear autoantigen 1)
- CDK14 (cyclin dependent kinase 14)
- ODF2 (outer dense fiber of sperm tails 2)
- CEP78 (centrosomal protein 78)
- KDM8 (lysine demethylase 8 (putative))
- RPS27A (ribosomal protein S27a)
- CCNA2 (cyclin A2)
- CDKN1A (cyclin dependent kinase inhibitor 1A)
- UBA52 (ubiquitin A-52 residue ribosomal protein fusion product 1)
- ENSA (endosulfine alpha)
- CEP152 (centrosomal protein 152)
- PLCB1 (phospholipase C beta 1)
- MYBL2 (MYB proto-oncogene like 2)
- CDK2 (cyclin dependent kinase 2)
- TUBG2 (tubulin gamma 2)
- WEE1 (WEE1 G2 checkpoint kinase)
- CENPF (centromere protein F)
- KAT14 (lysine acetyltransferase 14)
- PPP2R2A (protein phosphatase 2 regulatory subunit Balpha)
- HSP90AA1 (heat shock protein 90 alpha family class A member 1)
- TUBA4A (tubulin alpha 4a)
- SKP1 (S-phase kinase associated protein 1)
- TUBGCP5 (tubulin gamma complex component 5)
- LIN52 (lin-52 DREAM MuvB core complex component)
- CEP72 (centrosomal protein 72)
- CDKN2B (cyclin dependent kinase inhibitor 2B)
- CEP57 (centrosomal protein 57)
- PCNT (pericentrin)
- CEP63 (centrosomal protein 63)
- NES (nestin)
- DCTN2 (dynactin subunit 2)
- CETN2 (centrin 2)
- CCNA1 (cyclin A1)
- USH1C (USH1 protein network component harmonin)
- DYNC1H1 (dynein cytoplasmic 1 heavy chain 1)
- CHEK2 (checkpoint kinase 2)
- LIN9 (lin-9 DREAM MuvB core complex component)
- OPTN (optineurin)
- CEP41 (centrosomal protein 41)
- ALMS1 (ALMS1 centrosome and basal body associated protein)
- CSNK1D (casein kinase 1 delta)
- OFD1 (OFD1 centriole and centriolar satellite protein)
- TUBGCP4 (tubulin gamma complex component 4)
- SDCCAG8 (SHH signaling and ciliogenesis regulator SDCCAG8)
- CCNY (cyclin Y)
- BRSK2 (BR serine/threonine kinase 2)
- UBB (ubiquitin B)
- PLK1 (polo like kinase 1)
- TUBA1A (tubulin alpha 1a)
- FOXM1 (forkhead box M1)
- CEP43 (centrosomal protein 43)
- TUBB4B (tubulin beta 4B class IVb)
- CLASP1 (cytoplasmic linker associated protein 1)
- SKP2 (S-phase kinase associated protein 2)
- CKAP5 (cytoskeleton associated protein 5)
- RBBP4 (RB binding protein 4, chromatin remodeling factor)
- CEP164 (centrosomal protein 164)
- KHDRBS1 (KH RNA binding domain containing, signal transduction associated 1)
- NUMA1 (nuclear mitotic apparatus protein 1)
- LIN54 (lin-54 DREAM MuvB core complex component)
- CCNH (cyclin H)
- BORA (BORA aurora kinase A activator)
- AURKA (aurora kinase A)
- BTRC (beta-transducin repeat containing E3 ubiquitin protein ligase)
- CDC25B (cell division cycle 25B)
- PPP1R12A (protein phosphatase 1 regulatory subunit 12A)
- ARPP19 (cAMP regulated phosphoprotein 19)
- CDK7 (cyclin dependent kinase 7)
- PPP1CB (protein phosphatase 1 catalytic subunit beta)
- MELK (maternal embryonic leucine zipper kinase)
- PLK3 (polo like kinase 3)
- NEDD1 (NEDD1 gamma-tubulin ring complex targeting factor)
- NDE1 (nudE neurodevelopment protein 1)
- TUBGCP6 (tubulin gamma complex component 6)
- CPAP (centrosome assembly and centriole elongation protein)
- DYNC1I2 (dynein cytoplasmic 1 intermediate chain 2)
- CUL1 (cullin 1)
- EP300 (EP300 lysine acetyltransferase)
- CEP76 (centrosomal protein 76)
- DCTN1 (dynactin subunit 1)
- CCNB2 (cyclin B2)
- FBXL7 (F-box and leucine rich repeat protein 7)
- FBXW11 (F-box and WD repeat domain containing 11)
- RAB8A (RAB8A, member RAS oncogene family)
- PKMYT1 (protein kinase, membrane associated tyrosine/threonine 1)
- DCTN3 (dynactin subunit 3)
- SFI1 (SFI1 centrin binding protein)
- WNT10B (Wnt family member 10B)
- CDC25A (cell division cycle 25A)
- PRKACA (protein kinase cAMP-activated catalytic subunit alpha)
- PPM1D (protein phosphatase, Mg2+/Mn2+ dependent 1D)
- CHEK1 (checkpoint kinase 1)
- MAPRE1 (microtubule associated protein RP/EB family member 1)
- CDK1 (cyclin dependent kinase 1)
- CCNB1 (cyclin B1)
- PLK4 (polo like kinase 4)
- CEP290 (centrosomal protein 290)
- DYNLL1 (dynein light chain LC8-type 1)
- TUBG1 (tubulin gamma 1)
- CEP70 (centrosomal protein 70)
- LATS1 (large tumor suppressor kinase 1)
- PRKAR2B (protein kinase cAMP-dependent type II regulatory subunit beta)
- DNM2 (dynamin 2)
- CDC25C (cell division cycle 25C)
- PAFAH1B1 (platelet activating factor acetylhydrolase 1b regulatory subunit 1)
- PPP1R12B (protein phosphatase 1 regulatory subunit 12B)
- CCP110 (centriolar coiled-coil protein 110)
- NEK2 (NIMA related kinase 2)
- MASTL (microtubule associated serine/threonine kinase like)
- PPP2R1A (protein phosphatase 2 scaffold subunit Aalpha)
- CNTRL (centriolin)
- YWHAE (tyrosine 3-monooxygenase/tryptophan 5-monooxygenase activation protein epsilon)
- UBC (ubiquitin C)
- ACTR1A (actin related protein 1A)
- NINL (ninein like)
- TUBB (tubulin beta class I)
- FBXL15 (F-box and leucine rich repeat protein 15)
- TUBB4A (tubulin beta 4A class IVa)

Gene set: g2/m transition of mitotic cell cycle
The mitotic cell cycle transition by which a cell in G2 commits to M phase. The process begins when the kinase activity of M cyclin/CDK complex reaches a threshold high enough for the cell cycle to proceed. This is accomplished by activating a positive feedback loop that results in the accumulation of unphosphorylated and active M cyclin/CDK complex. (Gene Ontology, GO_0000086)
Link: http://amigo.geneontology.org/amigo/term/GO:0000086
